GO term: calcium ion regulated lysosome exocytosis
Species: Xenopus tropicalis
Database: Gene Ontology annotations
Description: The process of secretion by a cell that results in the release of intracellular molecules contained within a lysosome by fusion of the vesicle with the plasma membrane of a cell, induced by a rise in cytosolic calcium-ion levels.
Identifier: GO:1990927
Parent terms: is a calcium-ion regulated exocytosis
Aspect: biological process
Evidence codes: IEA electronic annotation

Genes annotated directly (1):
- syt7 (synaptotagmin 7): acts upstream of or within, IEA
